Disease: myopathy, lactic acidosis, and sideroblastic anemia 2
Species: Homo sapiens
Database: GenCC gene-disease validity submissions
Identifier: MONDO:0013307

Genes (1):
- YARS2 (tyrosyl-tRNA synthetase 2): moderate (autosomal recessive, Ambry Genetics); strong (autosomal recessive, Labcorp Genetics (formerly Invitae)) PMID:121040 PMID:20598274; definitive (autosomal recessive, G2P) PMID:20598274 PMID:23918765; strong (autosomal recessive, PanelApp Australia) PMID:24344687 PMID:24430573
